GO term: positive regulation of post-translational protein modification
Species: Macaca mulatta
Database: Gene Ontology annotations
Description: Any process that activates or increases the frequency, rate or extent of post-translational protein modification.
Identifier: GO:1901875
Synonyms: activation of post-translational amino acid modification; activation of post-translational modification; activation of posttranslational amino acid modification; activation of posttranslational modification; activation of posttranslational protein modification; activation of PTM
Parent terms: is a positive regulation of protein modification process; is a regulation of post-translational protein modification
Regulates: positively regulates post-translational protein modification
Child terms with annotated genes: positive regulation of protein modification by small protein conjugation or removal (78)
Aspect: biological process
Evidence codes: IEA electronic annotation

Genes annotated directly (1):
- EGR1 (early growth response 1): involved in, IEA

Further genes annotated to more specific terms (78):
CRY1, HUWE1, SPRTN, BCL10, UBE2D1, KCTD10, PRICKLE1, BIRC3, BIRC7, HSPBP1, RBX1, PAXIP1, UBA2, SPSB4, TANK, MARCHF7, XIAP, SAE1, PSMD10, BIRC2, CUL3, LAPTM5, SPHK1, DCUN1D5, GABARAP,
VCP, NDFIP1, COMMD1, TLCD4, FBXO33, MUL1, NOD2, PIAS1, ERF, FANCI, SENP2, MAPK9, WFS1, UBE3A, PRKN, DCUN1D3, FBXO4, DCUN1D1, DCUN1D2, UBE2N, GNL3, HSPA5, INAVA, HDAC3, CDK5RAP3,
GSK3A, UBB, ARNT, RIPK2, RWDD3, UBQLN1, AXIN1, ZC3H12A, TBC1D7, GSK3B, LRRK2, DERL1, NDFIP2, TRIB3, TSPYL5, MYCBP2, FANCM, PTPN22, DDX3X, MTA1, PIAS4, NOP53, FBXW7, ANGPT1, UBE2V2,
TNIP1, AMER1, PHF23
